Gene set: Primary somatosensory area, lower limb, layer 6a
Species: Mus musculus (genes given as human orthologs)
Database: Harmonizome dataset Allen Brain Atlas Adult Mouse Brain Tissue Gene Expression Profiles
Set type: tissue
Association: gene-tissue associations by differential expression of gene across tissues
Measurement: gene expression by in situ hybridization

High expression (516):
CEND1 SPATA31F1 TPGS2 DUSP3 AMDHD1 GBP3 CYFIP2 C1orf56 TNFSF18 RNF8 EID2 CDKN2AIP ZNF260 NEK6 H1-6 MAGEB5 PDGFC IL17RA TP53INP1 MYL4 TRIM32 OMD NUP35 NOPCHAP1 TCF21
LY6E SERINC1 SNAP25 MRPL48 GABRG2 PCNX2 TNPO2 SLC24A2 MLLT3 RSF1 NUDT3 CDH12 SMAP1 LRP1 PTF1A CHAF1B INTS15 LPCAT4 UGT2B7 ARFGEF1 GRK6 STAM PFKP PRICKLE1 E2F8
FCAMR PIK3R2 HGF GEMIN6 MELK C17orf67 ACTBL2 PPM1L UQCC4 LOC101928761 ATP2B2 ABRACL INTS7 PGAM5 ZYG11A FHOD3 ABCB7 CD207 ATP6V1D DNASE1L2 CREBBP R3HDM2 COMMD2 TESMIN ELP5
RAB39B WDR5 QTMAN IFT70B APBA2 RASEF ZFP90 TBC1D30 ERCC1 OR10J5 CAMK1G EGLN3 ZPBP PPFIA3 ADGRL1 LIN7B ZNF668 FAM20A PCDHGB3 SETD3 C1R NDFIP2 HAAO GINS1 PHF24
KBTBD12 LCLAT1 SCN1B TNFRSF8 ATP6V1G2 MROH9 ZNF143 ANGEL1 ZNF569 KRT80 NRN1 EXOC3L4 CACNB4 MYO5A GFRA2 CDIPT CCL21 EID1 FAM8A1 ALG6 CHIT1 COX17 C1orf210 AGXT CYB5R4
DKKL1 MRPL38 DPH1 TPPP SULF2 AMN1 OR4C45 KIZ RAB17 FHIP2B BCL2L14 C6orf163 ATP6V0D1 RPAP3 CYP4A11 GAPDH SPRED2 EPHB6 PLCL2 COQ9 TRIM54 RAP1GDS1 ABCD2 HDDC2 GGPS1
BHLHE40 RETREG2 CHMP7 MMP17 CGGBP1 CADM2 ZSCAN5B GLIPR2 GPI LRATD2 CTNNA2 NRL SDHAF3 C11orf68 CENPB KPNA3 BNIP3 BRF2 ADAM18 PPP4R2 CBX6 METTL4 DMAC1 VGLL3 RAD51C
NLGN1 GNL1 PAK5 TICAM2 PHF21A C11orf97 PGM2L1 SAP30BP HS3ST2 SCFD2 WDR4 PAMR1 GIPC1 TMPRSS11E GAL3ST2 AIFM1 POLR2G ATXN3 TRIM65 STRN4 SLC39A10 SEC13 TUFT1 ARPP19 ADRA2C
IFITM5 AOPEP LMTK2 LAYN KRAS C7orf25 DUSP14 SFMBT2 FGFR1OP2 PIGW ARL5C PCNP PSMB10 PGAP6 ZNF471 NOM1 MYO3A ATF1 IER5 EIF1AX AFAP1L1 SLC10A1 DARS2 MED17 TAGAP
KCNQ5 RAI1 ARMC3 AFP SPRYD7 PPIE ZNF14 SDHC CAP2 CGA HS2ST1 CLK3 ADNP2 OPCML DDHD2 TSPAN5 AVPR1A KLF10 TMEM200A FXYD4 CCDC18 SNX15 NARS2 SLITRK1 USP13
NUDT19 FMR1 STEEP1 SMIM7 SYP RB1 KALRN SEPTIN12 ARL16 MIB1 SLC6A17 PGS1 CFI IL5RA SLC25A53 SLC17A5 SLC7A1 KATNAL1 ABHD17A TMEM196 C14orf93 CATSPERZ ARL13A VIPR1 TTBK1
SLC16A7 TGFBR3 SP2 MTERF2 PRKCB MEI4 GPA33 UXS1 IGSF9B CHN1 ECD RAB6A DYNC2I1 GINS3 ELP6 DTX4 SMARCE1 KLC3 SATB2 STAMBP LIMCH1 ANKRD53 DCBLD2 BMERB1 TTLL11
POLRMT CFAP95 PTPN20 ACTR1B ELL2 PCDHB4 ADRB1 DUSP7 FAT3 DYRK2 STRBP ZNF367 TUBGCP6 EHBP1 PTER SV2B SCLY ACP1 KLF9 UBQLN4 ZSCAN30 UNC13A EFNA5 WNT10A ZBTB6
MSRB2 KIF3B ARL8B IGFBP4 CYB561 NGRN IGFBP6 SIX6 BBLN GZF1 ATP6V0C GLMN TIMMDC1 VAPA PALS2 TMEM42 PRSS35 AFG1L ITIH4 RAD51D PIP5K1C UFD1 TMEFF1 ZNF335 MLYCD
CPPED1 NUPR2 PIP4K2C FAM131B TMEM63C TRAK2 ST6GALNAC6 IKZF5 CCDC12 TTC9B CLSTN2 DUT ETV5 C6orf120 THNSL1 SLC10A2 DNAJC14 LAMTOR1 DDX41 CFTR UNC50 PSME4 SGTB DNAJC5B CSTA
TOGARAM1 PASK KIAA0319 MBOAT2 ADAT1 SMYD5 ZNF416 SMTNL1 CALHM2 BANP CSNK1A1 DGKI MANEA SAMM50 OR9Q1 RGS13 POP7 ITPA WHR1 ADAM33 KNTC1 SPG7 SLC2A6 POP1 PDCD10
DIRAS2 DCLRE1A NANOS1 OXR1 VPS26A RHOBTB2 ANKRD42 FAM228A IFT20 PPP1R21 TMEM62 KCNH7 BTBD8 STX1B FBXL3 OBP2B WARS2 ALAS2 C6orf47 PLAU SHLD2 GAPVD1 ETV2 AICDA CARD11
VTI1A TBR1 PPME1 RIMBP2 TMEM88 ASAP1 MTERF1 YEATS4 KCNT2 DEPDC1B LGALS3 LRRN4 OGA GPR34 SERPINA5 SSTR4 MICU1 TTC13 KLHL20 DENND5B PROCR ATG4C ARHGAP20 SSTR5 ACYP1
CDKL5 DLG5 ZSWIM4 LZIC ITGAV ADRA1A MTFR1L HAGH PHYHIPL GNPTAB SERINC2 ATP13A1 PPP3CB WDR45B SORT1 RAD52 CDH10 RAB11FIP2 DCAF17 HPS6 CTU1 TBP FLAD1 MRPL53 PLPP7
BRINP1 PCDHGB4 SLC22A16 PTK2 PDE4A TOR2A NOL4 LARGE1 ZNF146 CD46 ADIPOR1 UNC45A CSE1L RBM41 PPID TSPYL1 CDC42SE1 ITGB3 CHRM3 PURB PIK3R1 ALDH3A2 BTBD10 HOXA6 DCAF5
UPK3B HERC4 NCEH1 H3C15 SLC12A6 FYRD1 TBC1D20 DNAJC13 SNTG1 RAB1A DMXL2 ARCN1 KRT77 CXXC5 IFIT2 BAP1

Low expression (627):
LGALS9B, ZNF474, SALL3, LTBP1, MORC4, CHAD, PELO, NDUFAF2, FOLR2, PCSK6, TAS2R7, KCNE4, AQP4, KCTD19, GJA1, PRLHR, CFAP74, SH2D1B, CALB2, EEF1D, LY6G5B, GAL, HMGCS2, GLB1L3, MMP9,
EMG1, EFHD1, CST3, TMEM117, DNAJC5G, SCARB1, SPEM2, CNN3, MLC1, RTL4, HEBP2, DSP, PLCD1, LOC728637, CFAP58, FGD5, CASQ1, PLCB3, OR1N2, XRCC3, VPREB3, TEK, CAMK2D, METTL18, NECAB2,
CLU, COL9A3, C12orf71, PIGP, CIDEB, ZNF208, MCM2, PEG10, LIG3, BEX3, CYP26A1, RPS12, ZC2HC1B, SMCO2, IGFBPL1, KLRB1, NOC3L, APOE, ZNF598, PUDP, VANGL2, P2RY13, CACHD1, GPC6, AMDHD2,
ACCS, NSUN6, CFAP206, ZNF395, ASPM, GPR132, IQCF1, PDPN, TLR7, CTNNA3, DNASE1, APOOL, CCDC83, DLX1, SPARC, OLFML1, MCM6, IPO13, VSTM4, PCGF1, POLK, PRDX6, NID1, EPO, STOM,
ADAMTS1, ART4, CD109, IKZF1, RASSF2, CYP2E1, PRPH2, RNF222, COL5A2, VWA1, GADD45G, SIGLEC9, GK, IQCK, TMEM37, EPB41L4A, UMOD, GALM, RFTN1, NDUFAF8, ZNF667, FANK1, APPL2, NINL, PPP1R13B,
SON, TMEM181, NDNF, SHH, STEAP4, MAP3K21, CAV1, NOTCH4, SMARCA2, RLIG1, MPP4, CDHR1, IL7R, GLUL, PSAPL1, PROKR2, IZUMO1, NFIL3, TCFL5, MYC, ERMAP, TMEM221, MS4A3, PLCB2, VSIG1,
IRAK1, ADAM28, SH2D1A, EHD4, QKI, NTS, MGP, SEC31B, CBLN3, TMLHE, PAG1, ERAP1, TRAF5, FGFR3, PTRHD1, ALPG, BTG1, DDX3X, ADHFE1, EML3, ZFHX3, SPO11, HPSE2, CD84, GPR37L1,
BPIFB4, SLC13A3, STAT3, ASB14, SSPOP, PELI2, NOTCH2, LHX5, HNF4A, GPR62, TMEM234, PDE6B, MDK, ANKK1, ABHD5, SKAP1, PAX7, SLC43A1, ARPC2, MESP1, BPIFA1, BGN, SLC6A11, ACTL9, CASKIN2,
SMOC1, MICALL2, SLC2A4, SLC35D4, RGS1, ACBD7, LHX4, KCNK13, IL17RB, PRRX2, MAPK3, SLC18A2, GUCY2D, CBLIF, LRRC63, EMC9, CDS2, LAMB2, OR51I2, TAS2R42, VAMP3, PLCH1, ZFX, GFI1B, ATP6V0A4,
TTLL3, TIMP3, ITGB6, RHBDF2, SMTN, EXO5, ELMO3, MRGPRX3, TCF7L2, ISL1, NUBPL, ZC3H8, TFCP2, TMEM171, C19orf38, NGB, QPRT, SEMA3D, PTH, TXNIP, CGNL1, CDH2, BAIAP2L1, APP, CCL11,
BICC1, DRC10, USP49, DLX2, UACA, NID2, MAOB, RXRB, HOXC4, TNN, RIPK3, BCHE, PLEKHF2, CEP295NL, IGLON5, GORASP2, NAGA, SPRR1A, FHL1, CEP120, TBX10, LCN10, RINL, AKR1D1, ZBTB20,
GTF3C2, RHOG, SUPT6H, HOPX, FAAP20, HAUS4, LOC730159, AAAS, ZBTB49, MYH14, TSPO, OR4M1, G6PC3, ZNG1A, MTR, ECE2, ADAMTS12, DYTN, ADGRG4, ASB9, CRP, HAP1, TRPM3, PDE1C, HTR2C,
FAM216B, ZSWIM2, FAM219B, TLE3, UBL5, PRSS42P, HTR2B, SLC9B1, MYLK, BEST2, PDP2, AP3B1, GPR37, ZNF618, RBP1, SPRY1, EDEM1, TNIP3, CAPZA1, UCP2, SLC12A3, SELENOP, GPN3, TSC22D4, CTF1,
ZNF518A, IL1R2, DNAH7, PAM16, MASP2, LGR4, PCDHB1, BBOX1, NLRP5, DBT, BLOC1S4, C16orf96, BCAN, ACSM2A, PLXDC2, COL6A6, LAP3, PRMT6, ISY1-RAB43, CASP9, FLNA, STPG4, RCSD1, PRPF40B, FADS1,
TAS1R2, PAX9, ERCC4, TBCD, LETMD1, TICAM1, USP50, HLA-DQA1, GPR108, IKBKB, P3H4, EGFLAM, SERINC5, ATP1A2, KCP, ID3, SLC17A6, IRF1, RPN2, ABCD4, CAPSL, SHQ1, MPDU1, HDGF, ETS1,
ISLR, LRCOL1, FGF19, C22orf23, MAGEB1, SLC7A5, GHR, TMEM63A, FOXB1, EEIG1, SLC4A4, IMPG1, LIPE, DNM3, SLC6A12, GABARAP, PACRGL, MAP3K1, REC8, RING1, AUH, ING5, CACNG5, RTEL1, TAF13,
RBBP8, LHX9, CKB, STYXL2, AMPD3, NPBWR1, KLHDC8A, GMPS, LIMD1, CD5L, DNER, HGH1, AP5B1, ANXA2, LRMDA, EXOSC2, WDR6, ATP11A, IL21, C1QTNF2, CNTFR, TSTD1, CD81, RAB3IL1, KIF23,
SLBP, EPGN, ATP1A4, ART5, OR52D1, CLVS2, ECEL1, CA14, ZNF420, COL4A5, SLC6A9, CDH5, RANBP10, RPS10, ABCC6, WDR18, CUL4B, HBEGF, HOXA4, CSTB, IDH2, P2RY6, IFNE, POFUT2, CCDC6,
PRSS45P, XAB2, PKD1L2, GFRA1, GALR1, MT-ND3, CHID1, APOBEC3B, LYZ, AVPR2, IFT46, FOXD4, ACOT8, CFAP141, PRUNE2, IGF2, CRYBG2, LIM2, HOMER3, NAT8, CNPY1, LXN, NPHS2, RFX3, VIM,
KRT25, NRP2, PLSCR4, SPINT2, DAAM2, TMUB1, CD209, OTOP3, PPIL1, SLC31A1, ADAM32, ENOX2, TNS2, ALKBH8, DNALI1, ALKBH6, NACA, GLRA3, CIB4, HSPA14, LMO2, ACE, CCDC106, TSC22D1, LCTL,
TBC1D4, ABTB2, ZDHHC3, C9orf43, RET, RAPGEF3, IP6K2, TAF6, ALDH9A1, FRMD4B, KIF26B, CDH17, C10orf62, LRRC43, EBF3, HDAC10, CREB3L1, AK4, BAIAP3, AMIGO2, FGFR1, BPIFB2, PLA1A, DRAM1, PTGDS,
C2orf76, OSGIN1, CXorf66, DBI, PLAAT5, SERPING1, PGAP1, BTBD16, MYL12B, AGMAT, SVEP1, RALGDS, PDE6D, STMND1, DNAJC9, PRSS41, CLIC6, ALKBH5, UBE2C, GDF2, SLC16A4, CEP112, SEMA4G, FRMD4A, FUT4,
ISOC1, IL16, NCS1, SLAMF9, TSPAN8, RRAD, KCNK7, MROH7, PIGF, MUS81, SLC2A1, KRCC1, SYN3, COL9A1, ADI1, SYCE3, NR4A2, ZCCHC12, KIF5B, NAA80, MAP3K20, DMWD, PHC3, RADIL, MBP,
DRC11, MBD5, PRDM9, SLC25A21, NDUFA7, CRYZ, CXCL10, RPL30, METTL21C, GNG7, NR2E3, RIPPLY3, CD74, HOXB6, CBLN1, BCL2L1, CDC7, BIRC5, SDC2, CHIA, CCDC8, RFK, PYCR1, TRPC4AP, DONSON,
HOXA9, CD69, ZAN, NELFE, DSC2, POC1B, KAT8, CXCL12, CHST2, GLIS1, POLD2, IL13RA1, GNAT1, NTF4, E2F4, TBX15, BIN1, CXCR4, TAS2R38, SCNN1G, PRKAB1, PDIK1L, DCN, TPPP3, TTC24,
VAV1, RNASE10
